Organism: Homo sapiens
Source: ChEA3 tissue library, breast
Content: genes co-expressed with the factor in samples of this tissue

Co-expressed genes (300):
AP1G2, NEURL4, SPPL2B, IDUA, TSC2, MAPK8IP3, TNK2, MAN2C1, NOXA1, RHOT2, D2HGDH, APBB3, WDR6, PTOV1, MYO15B, CLCN7, TAF1C, DMPK, RHPN1, MIB2, TUBGCP6, TMEM259, TNFRSF14, MZF1, TMEM175,
PPP1R16A, OBSL1, PLXNB1, SH3GLB2, ANAPC2, BRF1, NISCH, TELO2, WASH2P, PIDD1, MAU2, PIGQ, RABEP2, HDAC10, SLC25A29, RHBDF1, CLASRP, LMF1, FHIP2B, RNF31, ZNF692, ZNF862, PPP1R12C, ACAP3, PNKP,
DTX3, TSPOAP1, CRACR2B, PKD1P6, PILRB, RTEL1-TNFRSF6B, GIGYF1, SIX5, PACS2, MROH1, HEXD, MYL5, PCED1A, AC138969.4, PKD1, TTLL3, HSF4, SNAPC4, PNPLA7, SHC2, CHKB-CPT1B, WBP1, FASTK, ZBTB48, WASH7P,
FAAP100, RP11-514P8.6, FAM193B, LRCH4, E4F1, C1orf159, ATG4B, CTBP1, TYK2, NPIPA1, CPT1B, LTBP3, ZFTRAF1, VPS9D1, CFAP410, PLEKHH3, FAAH, WDR90, NPDC1, SNRNP70, USP20, NUMA1, TNRC18, TRMT2A, TEPSIN,
CUL9, KIFC2, ZMIZ2, SYMPK, KMT2B, RGL2, HOOK2, AGAP6, BICDL2, CAPN10, CHKB, CNKSR1, RING1, PLA2G4B, KAT2A, ZNF316, ARVCF, WASH3P, ARFGAP1, NPIPB3, LZTS2, RFNG, TBC1D17, RAB11FIP3, YPEL3,
CDK5RAP3, LAMA5, SH3GL1P3, INPPL1, CAMTA2, GGA1, RP11-274B21.3, DGKQ, ATP13A1, LZTR1, CPSF1, HDAC7, RUSF1, GLI4, TOM1L2, LIME1, GRAMD1A, ECHDC2, INTS1, TECPR1, CRIP2, AC093838.4, RP11-1212A22.1, CSAD, AKAP17A,
ROGDI, CAPN15, CICP14, PLA2G6, ZNF205, TMEM198B, NEIL1, NCKAP5L, CROCC, FCSK, GAA, SCNN1D, NBEAL2, AMDHD2, HDAC6, EHMT2, SIGIRR, ACBD4, B4GALNT4, HIP1R, CABIN1, RAB40C, TCIRG1, ARHGEF10L, AKAP8L,
PPP1R37, SGSH, THBS3, PRR36, EML3, ZNF276, ADAMTS13, IFT140, GAK, IRF3, CRIPAK, SLC38A10, ARHGAP33, ENGASE, RBBP8NL, CUL7, TP53I13, FAHD2CP, WASH6P, WDR24, DHX34, SGSM3, CAMSAP3, AGAP9, SCRN2,
DPP7, YJU2B, MTA1, INTS11, FAM156B, ZNF213, PARP10, POLRMT, PKD1P1, CCNL2, NPEPL1, PICK1, EME2, STK36, RP11-949J7.8, SLC49A3, JMJD7-PLA2G4B, TAFAZZIN, MXD4, ZNF444, INPP5E, ABCA2, MTMR9LP, LENG8, CENPT,
ZSCAN18, ADAMTS10, PFKL, CIC, WASHC1, RP11-231C14.4, ADCK5, EPS8L1, UBALD1, OGFR, NPIPB5, LRRC56, MED25, ANO8, ZC3H3, GOLGB1, CC2D1A, CCDC159, POLM, HGS, OBSCN, BTBD2, AGAP4, MGRN1, RALGDS,
CYBC1, MMP25, MICALL2, SLC26A1, CPLX1, ZNF76, DRC4, ABCA7, DENND6B, FZR1, ZNF865, PIP5K1C, KDM4B, NRBP2, TEAD3, ARHGAP39, TMC4, AGAP5, SSPOP, ACADVL, SULT1A3, TMEM86B, ATN1, MEGF6, MBD6,
TLE2, TRAPPC14, SLC22A17, P4HTM, INTS3, CERS4, METTL25B, NME3, DOCK6, POLL, STK25, LMNTD2, ABHD17A, ULK1, DGKZ, SCRIB, KCTD13, AGER, TRPM4, TCF25, FLYWCH1, BICRA, CLK2, EVL, ARHGEF17

Transcription factor: SGSM2 (small G protein signaling modulator 2)
